Gene set: IGF1R signaling cascade
Species: Homo sapiens
Database: Harmonizome dataset Reactome Pathways 2014
Link: http://www.reactome.org/PathwayBrowser/#/R-HSA-2428924
Set type: pathway

Genes (92):
AKT2, CAB39, CAB39L, CDK1, DOK1, EEF2K, EIF4B, EIF4E, EIF4EBP1, EIF4G1, FGF1, FGF10, FGF16, FGF17, FGF18, FGF19, FGF2, FGF20, FGF22, FGF23, FGF3, FGF4, FGF5, FGF6, FGF7,
FGF8, FGF9, FGFR1, FGFR2, FGFR3, FGFR4, FRS2, GAB1, GRB2, HRAS, IGF1, IGF1R, IGF2, IL6, IL6R, IL6ST, IRS1, IRS2, IRS4, JAK1, JAK2, KL, KLB, KRAS, MAP2K1,
MAP2K2, MAPK1, MAPK3, MLST8, MTOR, NRAS, PDE3B, PDPK1, PIK3C3, PIK3CA, PIK3CB, PIK3R1, PIK3R2, PIK3R4, PPM1A, PRKAA1, PRKAA2, PRKAB1, PRKAB2, PRKAG1, PRKAG2, PRKAG3, PTPN11, RAF1, RHEB,
RPS6, RPS6KB1, RPTOR, SHC1, SHC2, SHC3, SOS1, STK11, STRADA, STRADB, THEM4, TLR9, TRIB3, TSC1, TSC2, TYK2, YWHAB
